Organism: Homo sapiens
Source: Enrichr library Rummagene signatures
Set type: gene sets mined from supplementary tables of open-access papers
Resource: https://rummagene.com/

Labelled up (35):
- ADRM1 (ADRM1 26S proteasome ubiquitin receptor)
- CD28 (CD28 molecule)
- CD86 (CD86 molecule)
- CDK9 (cyclin dependent kinase 9)
- CPE (carboxypeptidase E)
- CRABP1 (cellular retinoic acid binding protein 1)
- CSF3 (colony stimulating factor 3)
- DEPDC1 (DEP domain containing 1)
- ECSIT (ECSIT signaling integrator)
- ESR1 (estrogen receptor 1)
- F10 (coagulation factor X)
- F2 (coagulation factor II, thrombin)
- GTF2B (general transcription factor IIB)
- IFNG (interferon gamma)
- IFRD1 (interferon related developmental regulator 1)
- IL1B (interleukin 1 beta)
- IRAK3 (interleukin 1 receptor associated kinase 3)
- MAP3K14 (mitogen-activated protein kinase kinase kinase 14)
- MED21 (mediator complex subunit 21)
- MED7 (mediator complex subunit 7)
- NCOA2 (nuclear receptor coactivator 2)
- POLR2A (RNA polymerase II subunit A)
- PSMB10 (proteasome 20S subunit beta 10)
- PSMB8 (proteasome 20S subunit beta 8)
- PSMB9 (proteasome 20S subunit beta 9)
- SP1 (Sp1 transcription factor)
- TAF4B (TATA-box binding protein associated factor 4b)
- TBP (TATA-box binding protein)
- TGFB1 (transforming growth factor beta 1)
- TICAM1 (TIR domain containing adaptor molecule 1)
- TNF (tumor necrosis factor)
- TNFAIP3 (TNF alpha induced protein 3)
- TRADD (TNFRSF1A associated via death domain)
- TREM2 (triggering receptor expressed on myeloid cells 2)
- UXT (ubiquitously expressed prefoldin like chaperone)

Set: PMC5596332-mmc3.xlsx-E BP-Up-Unnamed 0
Study: PMC5596332
